Organism: Homo sapiens
Source: Human Phenotype Ontology gene annotations

Genes with this phenotype in their diseases (33):
- ZRSR2 (zinc finger CCCH-type, RNA binding motif and serine/arginine rich 2): orofaciodigital syndrome 21 (OMIM:301132, 1/7)
- SPINT2 (serine peptidase inhibitor, Kunitz type 2): congenital secretory sodium diarrhea 3 (OMIM:270420, occasional)
- KMT2D (lysine methyltransferase 2D): choanal atresia-athelia-hypothyroidism-delayed puberty-short stature syndrome (OMIM:620186, 1/9)
- FOXE3 (forkhead box E3): Congenital primary aphakia (ORPHA:83461, frequent)
- MAU2 (MAU2 sister chromatid cohesion factor): Cornelia de Lange syndrome 7 (OMIM:621570, 1/16)
- SMO (smoothened, frizzled class receptor): Curry-Jones syndrome (ORPHA:1553, occasional)
- DDX11 (DEAD/H-box helicase 11): Warsaw breakage syndrome (OMIM:613398, 1/1)
- RPGRIP1L (RPGRIP1 like): Joubert syndrome with hepatic defect (ORPHA:1454, frequent)
- INPP5E (inositol polyphosphate-5-phosphatase E): Joubert syndrome 1 (OMIM:213300); Joubert syndrome with hepatic defect (ORPHA:1454, frequent)
- BCOR (BCL6 corepressor): microphthalmia, syndromic 1 (OMIM:309800); Microphthalmia, Lenz type (ORPHA:568, frequent)
- C2CD3 (C2 domain containing 3 centriole elongation regulator): orofaciodigital syndrome type 14 (OMIM:615948)
- PAX2 (paired box 2): renal coloboma syndrome (OMIM:120330, 4/4); Renal coloboma syndrome (ORPHA:1475, occasional)
- ACTB (actin beta): Baraitser-Winter cerebrofrontofacial syndrome (ORPHA:2995, occasional)
- TMEM216 (transmembrane protein 216): Joubert syndrome 2 (OMIM:608091)
- DDX59 (DEAD-box helicase 59): orofaciodigital syndrome V (OMIM:174300, 1/3)
- CC2D2A (coiled-coil and C2 domain containing 2A): Joubert syndrome with hepatic defect (ORPHA:1454, frequent)
- TMEM67 (transmembrane protein 67): Joubert syndrome with hepatic defect (ORPHA:1454, frequent)
- PAX6 (paired box 6): Morning glory disc anomaly (ORPHA:35737, occasional); coloboma of optic nerve (OMIM:120430); Microphthalmia/Coloboma 12 (OMIM:120200)
- UGGT1 (UDP-glucose glycoprotein glucosyltransferase 1): Congenital disorder of glycosylation, type IICC (OMIM:621381, 1/1)
- SALL4 (spalt like transcription factor 4): Acro-renal-ocular syndrome (ORPHA:959, frequent)
- NR6A1 (nuclear receptor subfamily 6 group A member 1): oculovertebral syndrome (OMIM:621277, 6/11)
- TRRAP (transformation/transcription domain associated protein): developmental delay with or without dysmorphic facies and autism (OMIM:618454, 1/24)
- SALL2 (spalt like transcription factor 2): coloboma, ocular, autosomal recessive (OMIM:216820, 3/3)
- FZD5 (frizzled class receptor 5): microphthalmia/coloboma 11 (OMIM:620731, 4/11)
- EPCAM (epithelial cell adhesion molecule): Congenital tufting enteropathy (ORPHA:92050, very rare)
- IGBP1 (immunoglobulin binding protein 1): corpus callosum, agenesis of, with impaired intellectual development, ocular coloboma, and micrognathia (OMIM:300472, 1/2); Corpus callosum agenesis-intellectual disability-coloboma-micrognathia syndrome (ORPHA:52055, frequent)
- NHEJ1 (non-homologous end joining factor 1): Microphthalmia/Coloboma 13 (OMIM:620968, 3/3)
- PRMT7 (protein arginine methyltransferase 7): short stature-brachydactyly-obesity-global developmental delay syndrome (OMIM:617157, 1/6)
- NIPBL (NIPBL cohesin loading factor): Cornelia de Lange syndrome 1 (OMIM:122470)
- NAA10 (N-alpha-acetyltransferase 10, NatA catalytic subunit): microphthalmia, syndromic 1 (OMIM:309800); Microphthalmia, Lenz type (ORPHA:568, frequent)
- ACTG1 (actin gamma 1): Baraitser-Winter cerebrofrontofacial syndrome (ORPHA:2995, occasional)
- PCYT1A (phosphate cytidylyltransferase 1A, choline): spondylometaphyseal dysplasia-cone-rod dystrophy syndrome (OMIM:608940, 1/4)
- HHAT (hedgehog acyltransferase): chondrodysplasia-pseudohermaphroditism syndrome (OMIM:600092, 2/2)

Phenotype: Optic disc coloboma
A cleft of the optic nerve that extends inferiorly.
Identifier: HP:0000588
Synonyms: Coloboma of optic nerve; Optic nerve coloboma
Parent terms: is a Coloboma; is a Abnormal optic disc morphology
